fatty acid alpha-oxidation
Xenopus tropicalis, Gene Ontology annotations

A metabolic pathway by which 3-methyl branched fatty acids are degraded. These compounds are not degraded by the normal peroxisomal beta-oxidation pathway, because the 3-methyl blocks the dehydrogenation of the hydroxyl group by hydroxyacyl-CoA dehydrogenase. The 3-methyl branched fatty acid is converted in several steps to pristenic acid, which can then feed into the beta-oxidative pathway.

Identifier: GO:0001561
Parent terms: is a fatty acid catabolic process; is a fatty acid oxidation
Aspect: biological process
Evidence codes: IBA biological aspect of ancestor; IEA electronic annotation

Genes annotated directly (2):
- hacl1 (2-hydroxyacyl-CoA lyase 1): acts upstream of or within, IEA | involved in, IBA
- phyh (phytanoyl-CoA 2-hydroxylase): acts upstream of or within, IEA | involved in, IBA
